# positive regulation of circulating fibrinogen levels

Organism: Bos taurus
Source: Gene Ontology annotations
Aspect: biological process
Evidence codes: IEA electronic annotation; ISS sequence or structural similarity

Any process that increases the quantity of fibrinogen circulating in the bloodstream.

Genes annotated directly (1):
- B4GALT1 (beta-1,4-galactosyltransferase 1): involved in, ISS; IEA

Identifier: GO:0061755
Parent terms: is a regulation of circulating fibrinogen levels
